# Cbx3 (chromobox 3) (part 1 of 2)

Organism: Mus musculus
Source: TFLink, small- and large-scale evidence

Targets (4489):
1500011B03Rik, 1700010I14Rik, 1810024B03Rik, 1810062G17Rik, 2010109A12Rik, 2010315B03Rik, 2210016L21Rik, 2310061I04Rik, 2410002F23Rik, 2700049A03Rik, 2810408A11Rik, 3110001I22Rik, 4930519G04Rik, 4930519P11Rik, 4930522L14Rik, 4930550C14Rik, 4930558K02Rik, 4933406P04Rik, 4933427D14Rik, 4933430I17Rik, 6430550D23Rik, 9430015G10Rik, 9530068E07Rik, A430033K04Rik, A930002H24Rik,
A930004D18Rik, AA474408, Aaas, Aagab, Aamdc, Aar2, Aars2, Aasdhppt, Abat, Abca1, Abca14, Abca8b, Abcb4, Abcb6, Abcb7, Abcb8, Abcc10, Abcd4, Abce1, Abcf3, Abhd11, Abhd13, Abhd14a, Abhd14b, Abhd16a,
Abhd18, Abhd4, Abi2, Abi3, Abl1, Abraxas1, Abt1, Acaa2, Acad11, Acad12, Acad9, Acat1, Acat2, Acbd4, Ace, Acer2, Ache, Acin1, Ackr3, Ackr4, Acly, Acot13, Acot8, Acox1, Acox3,
Acp2, Acp6, Acsf3, Actb, Actg1, Actl6a, Actl6b, Actn1, Actn4, Actr10, Actr3, Actr6, Actr8, Acvr1, Acvr2a, Acvr2b, Adam11, Adam15, Adam17, Adam5, Adam9, Adamts6, Adgra3, Adgrb3, Adgrg6,
Adgrl1, Adgrv1, Adnp, Ado, Adora2b, Adprhl1, Adprs, Adra2b, Adrm1, Adsl, Aebp2, Aff1, Aff4, Afp, Aga, Agap2, Agap3, Agbl3, Agbl4, Agbl5, Agfg1, Agfg2, Aggf1, Ago1, Agpat2,
Agpat3, Agtrap, Ahctf1, Ahcyl1, Ahdc1, Aida, Aig1, Aim2, Ajm1, Ak3, Akain1, Akap1, Akap10, Akap11, Akirin1, Akr1a1, Akt1, Akt1s1, Akt2, Aktip, Alas1, Aldh16a1, Aldh3a2, Aldh6a1, Aldoa,
Alg1, Alg11, Alg13, Alg14, Alg2, Alg3, Alkbh1, Alkbh3, Alkbh4, Alkbh7, Alox12, Alpl, Als2, Alyref, Alyref2, Amacr, Amdhd2, Amer3, Amfr, Amigo3, Ammecr1, Amotl1, Ampd1, Anapc1, Anapc10,
Anapc11, Anapc13, Anapc2, Ang, Angptl4, Ank2, Ank3, Ankfy1, Ankrd12, Ankrd13c, Ankrd13d, Ankrd16, Ankrd2, Ankrd24, Ankrd27, Ankrd28, Ankrd29, Ankrd35, Ankrd40, Ankrd6, Anln, Anp32a, Anp32b, Anp32e, Antxr1,
Anxa1, Ap1ar, Ap1g1, Ap1m2, Ap2b1, Ap2s1, Ap3d1, Ap3s2, Ap4b1, Ap4e1, Ap4m1, Ap5b1, Ap5z1, Apba1, Apba3, Apbb3, Apc, Apc2, Apcdd1, Aph1a, Aph1c, Api5, Aplp2, Apmap, Apobec3,
Apon, Appl1, Appl2, Aqr, Araf, Arap1, Arap2, Arb2a, Arcn1, Areg, Arf3, Arfgef3, Arg2, Arglu1, Arhgap11a, Arhgap12, Arhgap21, Arhgap23, Arhgap6, Arhgef1, Arhgef10l, Arhgef2, Arhgef28, Arhgef39, Arhgef5,
Arid1a, Arid1b, Arid3c, Arid4b, Arih1, Ark2c, Ark2n, Arl15, Arl16, Arl2, Arl3, Arl4a, Arl5b, Arl6ip1, Arl8a, Arl8b, Armc8, Armcx1, Armcx4, Armh3, Arnt, Arpc1a, Arpc3, Arpc4, Arpc5,
Arpc5l, Arpp21, Arrb2, Arrdc1, Arrdc4, Arvcf, Arx, Asap2, Asb15, Asb3, Asb6, Asb7, Ascc2, Ascl4, Asf1a, Asf1b, Ash1l, Ash2l, Asic4, Aspa, Aspscr1, Asrgl1, Aste1, Asxl2, Atad2b,
Atad5, Ate1, Atf2, Atf3, Atf6, Atf7, Atf7ip, Atg101, Atg13, Atg14, Atg16l1, Atg2a, Atg4a, Atg4d, Atg5, Atl1, Atl2, Atl3, Atn1, Atox1, Atp10d, Atp13a3, Atp1a1, Atp2a3, Atp2b1,
Atp2c1, Atp5f1a, Atp5f1d, Atp5f1e, Atp5if1, Atp5mc1, Atp5mc2, Atp5mc3, Atp5me, Atp5mf, Atp5mj, Atp5pf, Atp6ap1, Atp6v0a1, Atp6v0d1, Atp6v0e2, Atp6v1a, Atp6v1c1, Atp6v1d, Atp6v1e1, Atp6v1f, Atp6v1g2, Atp7a, Atp7b, Atp8b2,
Atp9a, Atp9b, Atpaf1, Atpsckmt, Atraid, Atrnl1, Atxn10, Atxn2, Atxn3, Atxn7l1, Atxn7l2, Atxn7l3b, AU040320, Auh, Aup1, Aurka, Aurkaip1, Avl9, AW146154, Axl, Azin1, B3galt4, B3galt6, B3gat3, B4galnt4,
B4galt1, B4galt5, B4galt7, B4gat1, B9d1, Bacc1, Bach1, Bag1, Bag5, Bahcc1, Baiap2, Bak1, Banp, Bap1, Barhl1, Baz2b, Bbc3, Bbip1, Bbs1, Bbs10, Bbx, BC025920, BC034090, BC051142, Bcas2,
Bcas3, Bcat1, Bcl2l1, Bcl2l11, Bcl6b, Bcl7b, Bcl7c, Bcl9l, Bclaf1, Bdh2, Bdp1, Bend5, Best1, Bfar, Bglap3, Bicdl1, Bid, Birc5, Birc6, Blcap, Blm, Bloc1s2, Bloc1s4, Bloc1s5, Bloc1s6,
Bltp1, Bltp3a, Bltp3b, Bmal1, Bmal2, Bmpr1b, Bnc2, Bnip1, Bod1, Bod1l, Bpnt1, Bptf, Brca2, Brd10, Brd2, Brd3, Brd7, Brd8, Brip1, Brix1, Brk1, Brox, Brpf1, Brpf3, Bscl2,
Bsdc1, Bspry, Bst2, Btbd10, Btbd19, Btbd8, Btc, Btf3, Btf3l4, Btg1b, Btg2, Btg3, Bud31, Bzw1, C130032M10Rik, C1qbp, C1ql4, C1qtnf1, C1ra, C1rb, C1rl, C1s1, C2, C2cd4b, C2cd5,
C8g, Caap1, Cab39l, Cables2, Cabyr, Cacna1c, Cacnb3, Cacng2, Cacng3, Cacybp, Calb2, Calcrl, Calhm5, Calm1, Calm2, Calm3, Calr, Camk2d, Camk2n2, Cand1, Canx, Cap1, Capn7, Capns1, Capza1,
Capza2, Carf, Carmil3, Casp2, Casz1, Catsper2, Catsperd, Cav2, Cbarp, Cbfa2t3, Cblc, Cbx2, Cbx5, Cbx6, Cbx7, Cby1, Ccar2, Ccbe1, Ccdc107, Ccdc117, Ccdc12, Ccdc122, Ccdc124, Ccdc127, Ccdc138,
Ccdc14, Ccdc157, Ccdc158, Ccdc167, Ccdc171, Ccdc18, Ccdc186, Ccdc34, Ccdc38, Ccdc43, Ccdc47, Ccdc51, Ccdc57, Ccdc59, Ccdc62, Ccdc74a, Ccdc82, Ccdc83, Ccdc86, Ccdc92, Ccdc92b, Ccdc97, Ccl2, Ccl27a, Ccm2,
Ccn1, Ccn2, Ccn3, Ccnb1, Ccnb2, Ccnd2, Ccnd3, Ccne1, Ccne2, Ccng2, Ccnh, Ccni, Ccnt1, Ccny, Ccpg1, Ccr5, Ccsap, Cct2, Cct5, Ccz1, Cd151, Cd1d1, Cd276, Cd2bp2, Cd3g,
Cd44, Cd55, Cd59a, Cd63, Cd68, Cd79a, Cd80, Cd9, Cd99l2, Cdadc1, Cdc14b, Cdc16, Cdc25a, Cdc27, Cdc34, Cdc37, Cdc37l1, Cdc42, Cdc42bpg, Cdca2, Cdca5, Cdca7, Cdh2, Cdhr1, Cdip1,
Cdipt, Cdiptos, Cdk1, Cdk12, Cdk13, Cdk2ap1, Cdk5rap1, Cdk5rap2, Cdk5rap3, Cdk7, Cdk8, Cdkal1, Cdkl3, Cdkn1a, Cdkn1b, Cdkn2d, Cdr2, Cds2, Cdv3, Cebpd, Celf1, Celf5, Celf6, Celsr2, Celsr3,
Cenpi, Cenpk, Cenpl, Cenpp, Cenps, Cenpu, Cenpv, Cenpw, Cep104, Cep112, Cep120, Cep135, Cep164, Cep41, Cep55, Cep63, Cep76, Cep85, Cep95, Cept1, Cercam, Cerkl, Cetn2, Cetn3, Cfap119,
Cfap157, Cfap206, Cfap210, Cfap298, Cfap300, Cfap44, Cfap52, Cfap54, Cfap61, Cfap97d1, Cflar, Cggbp1, Chadl, Chaf1a, Chaf1b, Champ1, Chchd7, Chd1, Chd2, Chd8, Chd9, Chek1, Chek2, Cherp, Chka,
Chkb, Chmp6, Chmp7, Chp1, Chpf, Chrm5, Chuk, Ciao1, Ciao2a, Ciao3, Ciart, Cib1, Cilk1, Cimap2, Cimip2a, Cinp, Cirbp, Cish, Cited1, Cited2, Ckap2, Ckap5, Ckb, Cklf, Cks1b,
Clasp1, Clcc1, Cldn12, Cldn22, Cldn4, Cldnd1, Clec2d, Clec2g, Clec4a1, Clhc1, Clic5, Clk1, Clk2, Clk4, Clns1a, Clp1, Clpb, Clpp, Clptm1, Clptm1l, Clu, Cmc1, Cmip, Cmklr2, Cmya5,
Cnih4, Cnksr2, Cnnm2, Cnnm4, Cnot1, Cnot10, Cnot11, Cnot12, Cnot6l, Cnot8, Cnpy1, Cnpy3, Cnr1, Cnr2, Cntd1, Cntnap2, Cntrob, Coa3, Coa7, Coa8, Cog2, Coil, Col23a1, Col4a6, Col6a2,
Col7a1, Commd1, Commd10, Commd1b, Commd2, Commd4, Commd5, Commd8, Comtd1, Cop1, Copb1, Cops4, Cops7a, Cops7b, Copz1, Coq10b, Coq3, Coq4, Coq8b, Coro1a, Coro1b, Coro2a, Cotl1, Cox10, Cox16,
Cox18, Cox19, Cox4i1, Cox5b, Cox5b-ps, Cox6a1, Cox6c, Cox7a2l, Cox7b, Coxfa4l3, Cp, Cpeb2, Cpeb3, Cpeb4, Cplx3, Cpne1, Cpne9, Cpq, Cpsf1, Cpsf2, Cpsf3, Cpsf4, Cpsf4l, Cpt1a, Cpt1c,
Cpt2, Cr1l, Crbn, Creb1, Creb3l2, Creb5, Crebzf, Creld1, Crip2, Cript, Crlf3, Crls1, Crnkl1, Crocc, Crtac1, Crybb3, Crybg1, Crybg2, Csde1, Cse1l, Csf1, Csk, Csnk1a1, Csnk1d, Csnk1g2,
Csnk1g3, Csnk2a1, Csnk2a2, Csrnp2, Cstdc2, Cstf2, Ctbp1, Ctbp2, Ctdp1, Ctdsp1, Ctdsp2, Cth, Ctnna3, Ctnnb1, Ctnnbl1, Ctnnd1, Ctu2, Ctxn2, Cuedc1, Cuedc2, Cul3, Cul4b, Cuta, Cwc22, Cwc25,
Cwc27, Cwf19l1, Cx3cl1, Cxxc4, Cyb5a, Cyb5r2, Cyb5r4, Cyb5rl, Cycs, Cyp21a1, Cyp46a1, Cyren, Cyth1, Cyth2, Czib, D2hgdh, D3Ertd751e, D930048N14Rik, Dad1, Dag1, Dand5, Dap, Dap3, Dapk2, Dapk3,
Dars2, Dazap1, Dazl, Dbf4, Dbr1, Dcaf10, Dcaf12, Dcaf13, Dcaf17, Dcaf8, Dcakd, Dcbld2, Dclk1, Dclre1a, Dclre1b, Dclre1c, Dcp1a, Dcp1b, Dcp2, Dctn5, Dctn6, Dctpp1, Dcun1d3, Ddb2, Ddi2,
Ddit4, Ddost, Ddx1, Ddx18, Ddx19a, Ddx20, Ddx21, Ddx3x, Ddx42, Ddx46, Ddx47, Ddx55, Ddx56, Decr1, Dedd, Def8, Degs1, Dek, Dennd1b, Dennd2c, Dennd6b, Depdc5, Desi1, Dexi, Dffb,
Dgat2, Dgkz, Dglucy, Dhodh, Dhps, Dhrs1, Dhrs13, Dhrs7, Dhx15, Dhx16, Dhx29, Dhx30, Dhx33, Dhx34, Dhx40, Dhx57, Dhx9, Diaph1, Diaph2, Dis3, Disp1, Disp2, Disp3, Dlg1, Dlg3,
Dlg5, Dlgap1, Dlgap4, Dll1, Dll3, Dmac1, Dmap1, Dmkn, Dmrta2, Dmxl1, Dnaaf19, Dnaaf4, Dnaaf5, Dnah14, Dnah6, Dnah7b, Dnai7, Dnaja1, Dnajb14, Dnajb2, Dnajb4, Dnajc11, Dnajc13, Dnajc15, Dnajc19,
Dnajc2, Dnajc21, Dnajc24, Dnajc5, Dnajc5b, Dnajc8, Dnali1, Dnase1l1, Dnase1l2, Dnm1, Dnpep, Dnttip2, Dock4, Dohh, Dok2, Dok7, Dolk, Donson, Dop1b, Dot1l, Dph2, Dph5, Dph7, Dpm1, Dpm2,
Dpp4, Dpp6, Dpp7, Dpy19l4, Dpysl2, Dqx1, Dram1, Dram2, Drc11, Drc2, Drc8, Drg2, Dsg2, Dst, Dtl, Dtwd1, Dtx3l, Dtymk, Dus1l, Dus2, Dusp1, Dusp11, Dusp12, Dusp16, Dusp23,
Dusp3, Dusp5, Dusp6, Dut, Dxo, Dync2h1, Dync2li1, Dynll1, Dynlrb1, Dynlt1, Dynlt2b, Dyrk1a, Dzank1, E030030I06Rik, E2f1, E2f2, E4f1, Eaf1, Eapp, Ebi3, Ecd, Ece1, Ece2, Echdc1, Echdc3,
Eci1, Eci2, Ecpas, Edrf1, Eed, Eef1akmt1, Eef1akmt3, Eef1akmt4, Eef2, Eeig2, Eepd1, Efcab6, Efcab7, Efcab9, Efna1, Eftud2, Egf, Egln1, Egr1, Egr4, Ehbp1l1, Ehd1, Ehd3, Ehd4, Ehf,
Ehmt1, Ehmt2, Eid2, Eid2b, Eif1, Eif2ak1, Eif2ak2, Eif2b2, Eif2s1, Eif2s2, Eif2s3y, Eif3b, Eif3f, Eif3g, Eif3k, Eif4a1, Eif4a2, Eif4a3, Eif4e, Eif4e1b, Eif4e2, Eif4g1, Eif4g3, Eif4h, Eif5a2,
Elac2, Elf2, Elf3, Elk1, Elk4, Ell2, Elmo3, Elmod3, Eloa, Elob, Eloc, Elovl2, Elovl6, Elovl7, Elp2, Elp5, Emb, Emc1, Emc10, Emc3, Emc8, Emd, Eme1, Emg1, Emid1,
Eml1, Emp1, Emp3, En1, Enc1, Engase, Enkur, Eno1, Entpd8, Entr1, Entrep3, Eny2, Eogt, Epb41l1, Epb41l4a, Epb41l4b, Epg5, Epha2, Ephb2, Ephb6, Epm2aip1, Epn1, Epo, Eprs1, Eps15,
Eps15l1, Eps8l1, Erap1, Erbb3, Erc2, Ercc6, Ercc6l, Erfe, Erg28, Ergic3, Erlec1, Erlin1, Erlin2, Ermard, Ermardl1, Ermardl2, Erp44, Errfi1, Esco1, Esco2, Esf1, Esp8, Espl1, Esrp1, Esrp2,
Esyt1, Etaa1, Etf1, Etfrf1, Etl4, Etnk1, Ets2, Etv1, Etv4, Etv5, Etv6, Eva1c, Evc, Evpl, Ewsr1, Exd1, Exo5, Exoc2, Exoc3, Exoc6b, Exoc7, Exosc10, Exosc2, Exosc4, Eya3,
Ezr, F3, F8, Fa2h, Faap100, Faap20, Fadd, Fads6, Faf1, Faf2, Fah, Fahd1, Fam114a2, Fam117b, Fam120a, Fam120c, Fam131a, Fam131b, Fam133b, Fam149b, Fam161a, Fam169a, Fam171a1, Fam171a2, Fam171b,
Fam174c, Fam193a, Fam20b, Fam20c, Fam216a, Fam217b, Fam221a, Fam227a, Fam227b, Fam234a, Fam241b, Fam32a, Fam3a, Fam43a, Fam47e, Fam50a, Fam53b, Fam53c, Fam76a, Fam89b, Fam8a1, Fam98b, Fam98c, Fan1, Fancc,
Fancd2, Fance, Far1, Farp2, Farsa, Fastk, Fastkd3, Fbf1, Fbh1, Fblim1, Fbll1, Fbln2, Fbxl12, Fbxl19, Fbxl3, Fbxl5, Fbxo15, Fbxo16, Fbxo22, Fbxo30, Fbxo31, Fbxo33, Fbxo34, Fbxo36, Fbxo45,
Fbxo46, Fbxo47, Fbxo6, Fbxw2, Fbxw5, Fbxw8, Fchsd2, Fech, Fem1a, Fermt2, Fgd4, Fgd6, Fgf18, Fgfr1, Fgfr2, Fggy, Fh1, Fhl4, Fibp, Ficd, Fignl1, Filip1, Fis1, Fitm2, Fkbp14,
Fkbp15, Fkbp1a, Fkbp3, Fkbp6, Fkbp7, Fkbp9, Fktn, Flad1, Flna, Flnb, Flot2, Flrt3, Flt3l, Flvcr1, Flvcr2, Flywch1, Fmc1, Fmn2, Fmnl3, Fmr1, Fndc3a, Fnip1, Fntb, Fos, Fosl2,
Foxa3, Foxd2, Foxj3, Foxk1, Foxn2, Foxo4, Foxo6, Foxp1, Foxp4, Foxred2, Fpgs, Fpgt, Fra10ac1, Frat1, Frat2, Frg1, Frg2f1, Frmd4a, Frmd6, Frrs1, Frs2, Fscn1, Ftl1, Fubp1, Fuca1,
Fundc2, Fus, Fut10, Fxr1, Fyco1, Fyttd1, Fzd3, Fzd4, Fzd7, Fzr1, G3bp2, G6pc3, G6pdx, Gaa, Gabarap, Gabbr1, Gabpa, Gabpb2, Galnt4, Gapdh, Gapvd1, Gar1, Garin5a, Gart, Gas2,
Gas2l3, Gatad2a, Gatb, Gatc, Gatd1, Gatd3a, Gatm, Gbf1, Gbp4, Gbp5, Gcdh, Gcfc2, Gclm, Gcn1, Gcnt4, Gda, Gdap2, Gdf9, Gdi1, Gdi2, Gdpgp1, Gemin2, Gemin6, Gfm1, Gfm2,
Gfpt1, Ggact, Ggnbp1, Ggnbp2, Ggps1, Ggt1, Ghr, Gins1, Gins2, Gins3, Gins4, Gipc2, Git2, Gk, Gk5, Gkap1, Gla, Glb1l, Gle1, Glipr2, Glis1, Glra1, Glrx5, Gls, Gltd3,
Gltp, Glul, Gm10190, Gm10295, Gm10549, Gm10715, Gm10717, Gm10718, Gm10719, Gm10720, Gm10722, Gm10941, Gm11168, Gm17535, Gm19426, Gm20390, Gm20422, Gm20449, Gm20517, Gm20715, Gm21738, Gm21974, Gm26920, Gm26938, Gm27021,
Gm28036, Gm28047, Gm37240, Gm42957, Gm43720, Gm44503, Gm49486, Gm527, Gm5447, Gm5464, Gm7008, Gm8113, Gm9936, Gmfg, Gmnn, Gmpr2, Gnas, Gnb2, Gng7, Gngt2, Gnl1, Gnl3, Gnl3l, Golga3, Golga7,
Gon4l, Gorab, Gorasp1, Gorasp2, Gosr1, Got2, Gpat4, Gpatch2, Gpatch3, Gpatch4, Gpatch8, Gpbar1, Gpc1, Gpc2, Gpc6, Gpcpd1, Gpha2, Gphn, Gphr, Gpld1, Gpn2, Gpn3, Gpr108, Gpr155, Gpr45,
Gprin1, Gpsm1, Gpsm2, Gpx1, Gpx4, Gpx8, Gramd1a, Gramd2a, Gramd2b, Gramd4, Grb10, Grcc10, Grk6, Grn, Grpel1, Grpel2, Grsf1, Gspt2, Gsta4, Gstcd, Gstm4, Gstt2, Gstz1, Gsx1, Gtf2a1,
Gtf2a2, Gtf2b, Gtf2f1, Gtf2f2, Gtf2h2, Gtf2h5, Gtf2ird1, Gtf2ird2, Gtf3c3, Gtf3c6, Gtpbp3, Gtpbp6, Gtse1, Gucd1, Guk1, Gys1, H13, H1f0, H1f2, H1f4, H2-K1, H2-T24, H2ac11, H2ac12, H2ac13,
H2ac15, H2ac18, H2ac22, H2ac23, H2ac4, H2ac6, H2ac7, H2ac8, H2ax, H2az1, H2az2, H2bc12, H2bc14, H2bc22, H2bc4, H2bc7, H2bc9, H3-3a, H3c1, H3c2, H4c1, H60b, Hacd2, Hace1, Hagh,
Haghl, Hand1, Hapln2, Harbi1, Haspin, Haus6, Haus7, Haus8, Hax1, Hcn4, Hdac4, Hdac5, Hddc3, Hdgf, Hdgfl3, Hdhd2, Heatr5a, Heatr6, Hectd1, Helb, Hells, Helq, Hemk1, Hemk2, Hepacam2,
Herc1, Herc2, Herc3, Herc6, Herpud1, Hes1, Hes6, Hexa, Hexd, Hexim1, Hexim2, Hey2, Hfm1, Hgs, Hhex, Hhip, Hif1a, Hif1an, Hikeshi, Hinfp, Hip1r, Hipk1, Hist1h2ap, Hivep2, Hk1,
Hk2, Hltf, Hlx, Hmga1, Hmgb1, Hmgcl, Hmgn1, Hmgn3, Hmgxb3, Hmgxb4, Hmox1, Hnrnpa0, Hnrnpa2b1, Hnrnpdl, Hnrnph1, Hnrnph2, Hnrnpl, Hnrnpu, Hnrnpul2, Hoga1, Homer1, Homer3, Hoxa4, Hoxa7, Hoxc10,
Hoxc5, Hoxd13, Hoxd3, Hoxd4, Hoxd8, Hp1bp3, Hpca, Hpf1, Hprt1, Hps1, Hps4, Hrct1, Hs3st2, Hs3st5, Hs6st2, Hscb, Hsd17b11, Hsd17b12, Hsd17b14, Hsd17b4, Hsd17b7, Hsd17b8, Hsd3b7, Hsp90aa1, Hsp90ab1,
Hsp90b1, Hspa1a, Hspa1l, Hspa2, Hspa4l, Hspa5, Hspa8, Hspa9, Hspb2, Hspbp1, Htr1b, Htra2, Hycc1, Hycc2, Hyi, Hyou1, Hypk, Iars1, Iars2, Iba57, Ice1, Icmt, Idh3a, Idh3b, Idh3g,
Idi1, Ido1, Ier2, Ier3, Ier3ip1, Ier5, Ier5l, Ifit2, Ifitm1, Ifnar1, Ifnz, Ifrd1, Ifrd2, Ift140, Ift172, Ift38, Ift46, Ift52, Ift56, Ift57, Ift70a1, Iftap, Igbp1, Igf1r, Igf2bp3,
Ighmbp2, Ighv1-67, Igsf11, Igsf3, Igsf8, Igsf9, Ik, Ikbke, Ikbkg, Il12b, Il3ra, Ilf2, Ilkap, Immp2l, Imp3, Impdh1, Impdh2, Inafm1, Inafm2, Incenp, Ing1, Ing2, Ing4, Ing5, Inha,
Inhca, Inka1, Inka2, Ino80, Ino80b, Ino80c, Inpp5f, Insr, Ints1, Ints12, Ints14, Ints4, Ints5, Ints6, Invs, Ipo11, Ipo13, Ipo4, Ipo5, Ipo8, Ipo9, Iqch, Iqgap3, Iqsec1, Irag1,
Irak1, Irak2, Irak3, Irak4, Irf1, Irf2bp1, Irf2bpl, Irf6, Irf9, Irgm2, Irs2, Irx2, Isca2, Iscu, Isg20l2, Islr2, Ism2, Isoc2a, Ist1, Isy1, Itfg2, Itga10, Itga2b, Itga4, Itgal,
Itgb1, Itgb1bp1, Itgb1bp2, Itgb3bp, Itgb4, Itgbl1, Itm2b, Itpa, Itpk1, Itpkc, Itpripl1, Jade3, Jag1, Jag2, Jam2, Jam3, Jarid2, Jcad, Jmjd1c, Jmjd4, Jpt1, Jtb, Kansl1, Kansl3, Kat14,
Kat2b, Kat6a, Kat7, Kat8, Katnbl1, Kazald1, Kbtbd3, Kbtbd4, Kbtbd6, Kbtbd7, Kcna7, Kcnab2, Kcnb1, Kcnc1, Kcnh6, Kcnk2, Kcnk6, Kctd10, Kctd15, Kctd18, Kctd19, Kctd20, Kctd3, Kctd6, Kctd7,
Kctd9, Kdelr1, Kdelr3, Kdm1a, Kdm3a, Kdm3b, Kdm4c, Kdm5a, Kdm5b, Kdm5c, Kdm5d, Kdm6a, Keap1, Khsrp, Kiaa0100, Kiaa0895, Kif13b, Kif16b, Kif18b, Kif1b, Kif20a, Kif24, Kif2a, Kif2c, Kif3b,
Kif7, Kifap3, Kifbp, Kifc1, Kirrel1, Klc1, Klf4, Klhdc3, Klhdc4, Klhdc8b, Klhl10, Klhl20, Klhl23, Klhl28, Klhl35, Klhl7, Klk9, Klkb1, Kmt2b, Kmt2e, Kmt5a, Knl1, Knstrn, Kpna1, Kpna3,
Kpna6, Kpnb1, Kptn, Krr1, Krt13, Krt25, Krt39, Krtap13-21, Krtap22-2, Krtcap3, Kxd1, L1td1, L3hypdh, Lacc1, Lad1, Lamb2, Lamp2, Lamtor1, Lancl2, Lap3, Laptm4a, Laptm5, Large1, Larp4, Larp7,
Lars2, Lasp1, Lat2, Lats1, Lats2, Lbhd1, Lbr, Lcmt2, Ldb1, Ldha, Ldlr, Ldlrad3, Lemd1, Lemd3, Leng8, Leo1, Leprot, Letmd1, Lgals7, Lgals8, Lgalsl, Lgi4, Lgr4, Lhfpl7, Lias,
Lig1, Lig4, Lima1, Limch1, Limk1, Limk2, Lims1, Lin52, Lin54, Lin7b, Lin9, Lipt1, Litaf, Lmna, Lmnb1, Lmntd1, Lmo4, Lmo7, Lmx1a, Lnpep, Lonp1, Lpcat3, Lpcat4, Lpin1, Lpin3,
Lrfn2, Lrig2, Lrig3, Lrp1, Lrp11, Lrp6, Lrrc14, Lrrc18, Lrrc24, Lrrc27, Lrrc28, Lrrc36, Lrrc40, Lrrc47, Lrrc49, Lrrc52, Lrrc74b, Lrrc8b, Lrriq1, Lrriq3, Lrrk1, Lrrk2, Lrrn1, Lrsam1, Lrwd1,
Lsg1, Lsm11, Lsm14a, Lsm3, Lsm5, Lsm6, Lsm8, Ltbp2, Ltbr, Ltn1, Luc7l, Luc7l3, Luzp1, Ly6a, Ly75, Lyar, Lypd6b, Lypla2, Lyrm4, Lyset, Lysmd1, Lysmd3, Lysmd4, Lzic, Lztfl1,
Lztr1, Macir, Maco1, Macrod1, Mad1l1, Mad2l1bp, Maea, Maf1, Mafk, Maged1, Maged2, Magi2, Mak, Mak16, Malsu1, Mamdc4, Maml1, Man1a, Man1a2, Man2a2, Man2b2, Man2c1, Manf, Maoa, Map10,
Map1lc3b, Map1s, Map2k3, Map2k5, Map3k1, Map3k15, Map3k2, Map3k4, Map3k6, Map3k7, Map4, Map4k3, Map4k4, Map4k5, Map9, Mapda, Mapk14, Mapk1ip1l, Mapk3, Mapk6, Mapk8, Mapk8ip2, Mapk8ip3, Mapkap1, Mapkapk2,
Mapt, Marchf3, Marchf5, Marchf7, Marcksl1, Marf1, Mark3, Mars1, Marveld1, Mast1, Mast2, Mastl, Matcap1, Matr3, Mbd2, Mbd5, Mbnl1, Mbtd1, Mcc, Mccc1, Mccc2, Mcee, Mcf2l, Mcm3, Mcm3ap,
Mcm6, Mcm7, Mctp1, Mcts2, Mdh1, Mdm2, Mdm4, Me1, Med1, Med13, Med19, Med20, Med22, Med24, Med28, Med29, Med4, Mef2b, Megf10, Megf9, Mei4, Meiosin, Meis2, Memo1, Mepce,
Metap1, Metap1d, Mettl1, Mettl15, Mettl17, Mettl18, Mettl2, Mettl25, Mettl25b, Mettl26, Mettl4, Mettl5, Mettl6, Mettl8, Mettl9, Mex3b, Mex3c, Mfap1a, Mfap1b, Mfap3, Mff, Mfge8, Mfsd1, Mfsd11, Mfsd8,
Mgarp, Mgat1, Mgat4a, Mgat4b, Mgme1, Mgrn1, Mgst3, Mia3, Micos10, Micu2, Mideas, Midn, Mief1, Mif, Mif4gd, Miga2, Mims1, Minar1, Mindy1, Mipep, Mis18bp1, Mitd1, Mkrn1, Mkrn3, Mlec,
Mlf2, Mlh1, Mllt1, Mllt6, Mlst8, Mmab, Mmadhc, Mmp23, Mmut, Mnat1, Mnd1, Moap1, Mob1a, Mob2, Mogat1, Mok, Morc3, Morc4, Morf4l2, Morn1, Morn5, Mov10, Mpc1, Mpg, Mphosph10,
Mphosph8, Mplkip, Mpnd, Mpp1, Mpv17, Mpz, Mpzl3, Mrfap1, Mri1, Mrm1, Mrnip, Mroh8, Mrpl1, Mrpl12, Mrpl14, Mrpl17, Mrpl19, Mrpl20, Mrpl21, Mrpl24, Mrpl3, Mrpl30, Mrpl33, Mrpl34, Mrpl35,
Mrpl37, Mrpl39, Mrpl42, Mrpl43, Mrpl44, Mrpl48, Mrpl51, Mrpl54, Mrpl57, Mrpl58, Mrpl9, Mrps12, Mrps15, Mrps17, Mrps18a, Mrps18b, Mrps18c, Mrps2, Mrps24, Mrps26, Mrps27, Mrps30, Mrps31, Mrps33, Mrps5
